# lysine chemotaxis defective

Organism: Caenorhabditis elegans
Source: WormBase phenotype annotations

Failure to execute characteristic response to lysine as defined by control animals. In C. elegans, lysine is an attractant.

Genes whose perturbation gives this phenotype (7):
- kvs-1 (BTB domain-containing protein): (RNAi) WBPaper00005801
- Y48G1A.8: (allele) WBPaper00037841
- mps-1 (MiRP K channel accessory Subunit): (RNAi) WBPaper00005801
- egl-4 (cGMP-dependent protein kinase;cGMP-dependent protein kinase egl-4): (allele) WBPaper00004310
- odr-3 (Guanine nucleotide-binding protein alpha-17 subunit): (allele) WBPaper00001786
- daf-25 (Dauer abnormal formation protein 25): (allele) WBPaper00037841
- egl-32: (allele) WBPaper00004310

Identifier: WBPhenotype:0001565
Parent terms: is a aqueous positive chemotaxis defective
